Organism: Homo sapiens
Source: KEA3, Cheng.KSIN library
Content: kinase-substrate interactions compiled by Cheng and colleagues

Substrates (36):
BCL3, CSDE1, CTTN, DAXX, EIF4B, FUBP1, HDAC4, HDAC5, HDAC7, MAGEA6, MDFI, MDM4, NAP1L1, NFATC4, OTUD7B, PIM1, PINX1, PPP1R13L, PRKAA2, PRKCD, PTPN3, RAP1A, RIPK3, RPA2, RUVBL2,
RXRA, SNRNP70, SRSF4, SUMO4, TDP2, TRIM28, TRIP10, UBE2L3, UBE2N, UHMK1, ZAP70

Kinase: MAP3K7 (mitogen-activated protein kinase kinase kinase 7)
